Organism: Homo sapiens
Source: ChEA3 tissue library, circulatory
Content: genes co-expressed with the factor in samples of this tissue

Co-expressed genes (300):
CEMIP, COL6A2, FRMPD4, ANKRD13A, HDDC2, UST, SYNC, COL6A1, LGALS3BP, COL1A2, CCDC80, DIPK1A, MEIS3, ITM2C, TSKS, PRKD1, C1orf198, MACROH2A2, PRR16, GPR176, RECK, MSC, ADH5, GREM1, ZHX3,
PKDCC, CA12, TEAD3, SGCE, ELOVL3, LPAR1, SLC13A3, LOXL1, VDR, AKT2, TPBG, OSMR, SH2D4A, HEG1, C3, ATP6V1B1, ALDH1L2, ADAMTS2, MFF, PDLIM2, CACNG7, ECM1, CREB3L1, MXRA8, CFB,
ASS1, SVEP1, B3GNT9, ORMDL3, HEPH, ALDH3B1, ARHGEF25, C1QTNF1, RP11-29H23.5, ACOX2, FKBP9, GGT7, SNX24, CCDC89, RNLS, COL16A1, COL1A1, CD200, VASN, SMIM10L2B, EPS8L2, LARP6, MXRA7, TBX15, TUSC3,
GRAMD2B, HFE, SLC16A2, B4GALT4, STRADB, TAGLN, ACO1, DEPDC7, URI1, OLFML3, TMEM198, CLEC11A, TM6SF2, C22orf46P, TNFRSF8, BAG2, SLC2A10, PPIEL, C1S, MAP6, MOK, INHA, NDFIP2, CYB561A3, SV2A,
DACT1, RP11-301M17.1, PCOLCE, THBS2, RTL3, KIRREL3, C3orf18, PTGIS, MID1IP1, GSDME, TPM2, TMEM200B, FGF11, IGFBP6, C1R, GATA4, CMKLR2, RNF112, NIPA1, BICC1, NFE2, AGA, CERCAM, EMILIN1, SIPA1L1,
FZD2, PRRX1, CLMP, SLC39A6, ALDH9A1, PAMR1, DENND2B, PID1, IL1R1, NPY4R2, NGF, COPZ2, STBD1, SNX33, APPL2, CNTNAP1, YAP1, SLC1A7, CPXM2, ITGBL1, NFIX, EFEMP2, HLCS, STAMBP, ASB1,
BRSK1, LMO7, DNAI3, CYTH3, FAS, CPS1, COL6A3, CCDC136, DLG5, DEPTOR, BDNF, KCTD11, LIMA1, SCG5, HDHD2, TSEN15, FBN1, ZNF239, GLI2, RAD23B, LURAP1L, CLIP4, TTC8, PTPRQ, EIF3EP1,
LMOD1, SHOX2, EVC, UMAD1, PHGDH, RP11-48O20.5, CLDN12, KDELR3, PMM1, SH3BP1, ASPHD1, MEIS3P1, KCNK2, ICAM5, AC024937.6, LOXL3, FAM162A, ASNS, RPSAP41, DPP4, PRCD, RP11-495P10.9, HPD, CMTM4, CTIF,
TSHZ3, MAP1A, SELENOM, THY1, NTF4, VSIR, LAMC1, ATXN10, COPS7A, SSC5D, MYL9, ALDOC, ARHGEF40, RP11-611L7.2, GLIS3, SNX18, EGFR, MRAS, MFAP5, PCDHGC3, CYBRD1, PIK3R2, SLC7A4, MSX2, DDR2,
SSX2IP, RFTN1, SNAI2, SYDE1, CBR1, TEAD1, SLC15A5, WNK4, TEF, HIBADH, GDF5, PDGFRA, ARL4D, ADAMTS12, MAGEF1, CFAP300, ADGRB2, IRS1, GS1-259H13.13, NT5C2, L3HYPDH, STC2, ATP6AP2, RTL9, SLC1A5,
NPY4R, MYO1B, NXPH4, ZKSCAN8P1, ZFHX4, RRAS2, MAGEE1, C11orf24, DCAF6, FKBP10, FAM90A11, ARL1, HSPB6, RDH5, LMO4, NR3C1, ADD3, EPHB3, PODN, FEZ1, HGD, CTF1, SLC1A1, NPTN, SLC25A43,
SOWAHD, WIPI1, MPZL1, ISM2, TTC7A, CHPF, RP11-266K4.1, AVEN, TNS3, GLT8D2, ARHGAP1, PARP3, CDK20, FAM168A, PKD2, EDA2R, TWIST1, RAB3IL1, COL3A1, SEZ6L2, TMEM31, PSAT1, GARS1, PGM1, PCDHGB5

Transcription factor: ARNT2 (aryl hydrocarbon receptor nuclear translocator 2)
